Disease: hereditary spastic paraplegia 81
Species: Mus musculus
Database: Alliance of Genome Resources disease annotations
Description: A hereditary spastic paraplegia characterized by onset in infancy, delayed motor development, progressive spasticity, and other neurologic impairments that has material basis in homozygous or compound heterozygous mutation in the SELENOI gene on chromosome 2p23.3.
Identifier: DOID:0112349
Synonyms: autosomal recessive complex spastic paraplegia due to Kennedy pathway dysfunction; autosomal recessive complex SPG due to Kennedy pathway dysfunction; SELENOI-RELATED CONDITION; spastic paraplegia 81 autosomal recessive; SPG81
Parent terms: is a autosomal recessive disease; is a hereditary spastic paraplegia
Evidence codes: IEA electronic annotation

Associated genes (1):
- Selenoi (selenoprotein I): implicated via orthology, IEA based on SELENOI (Hsa)
